# Autosomal recessive intermediate Charcot-Marie-Tooth disease type D

Organism: Homo sapiens
Source: Orphanet rare diseases and associated genes

Autosomal recessive intermediate Charcot-Marie-Tooth disease type D is a rare hereditary motor and sensory neuropathy characterized by childhood onset of unsteady gait, pes cavus, frequent falls and foot dorsiflexor weakness slowly progressing to distal upper and lower limb muscle weakness and atrophy, distal sensory impairment and reduced tendon reflexes. Additional symptoms may include bilateral sensorineural hearing impairment and neuropathic pain.

Associated genes (1):
- COX6A1 (cytochrome c oxidase subunit 6A1): disease-causing germline mutation(s) (loss of function), PMID:25152455

Identifier: ORPHA:435998
Parent terms: is a Mitochondrial oxidative phosphorylation disorder due to nuclear DNA anomalies; is a Neurometabolic disease; is a Autosomal recessive intermediate Charcot-Marie-Tooth disease
